microRNA set: MAP1LC3B
Species: Homo sapiens
Database: miEAA, miRTarBase mature

microRNAs (41):
hsa-miR-1207-5p, hsa-miR-145-5p, hsa-miR-192-5p, hsa-miR-204-5p, hsa-miR-2113, hsa-miR-212-5p, hsa-miR-215-5p, hsa-miR-30a-5p, hsa-miR-3180-5p, hsa-miR-3187-3p, hsa-miR-335-5p, hsa-miR-3658, hsa-miR-3918, hsa-miR-3926, hsa-miR-4435, hsa-miR-4495, hsa-miR-4512, hsa-miR-4524a-3p, hsa-miR-4534, hsa-miR-455-3p, hsa-miR-4653-3p, hsa-miR-4701-5p, hsa-miR-4736, hsa-miR-4761-5p, hsa-miR-4763-3p,
hsa-miR-488-5p, hsa-miR-494-3p, hsa-miR-5010-3p, hsa-miR-5195-3p, hsa-miR-520a-5p, hsa-miR-525-5p, hsa-miR-548c-3p, hsa-miR-548s, hsa-miR-588, hsa-miR-6132, hsa-miR-6507-5p, hsa-miR-6514-5p, hsa-miR-6730-5p, hsa-miR-6836-5p, hsa-miR-7150, hsa-miR-8082
